VAV2
Homo sapiens, miEAA, NPInter mature

microRNAs (14):
hsa-miR-27b-3p, hsa-miR-548d-3p, hsa-miR-938, hsa-miR-410-3p, hsa-miR-27a-3p, hsa-miR-877-3p, hsa-miR-513a-3p, hsa-miR-495-3p, hsa-miR-520d-3p, hsa-miR-1255b-5p, hsa-miR-1255a, hsa-miR-620, hsa-miR-432-3p, hsa-miR-193b-3p
